Cell type: Neurogenic cells, Brain
Species: Mus musculus
Database: singleCellBase
Subtypes: Proliferating cells; Neural progenitors; Neurogenic and Neural differentiation
Papers: Single-Cell Analysis of Foxp1-Driven Mechanisms Essential for Striatal Development
Tissue: Brain

Markers, PMID 32130906 (1):
- Mki67 (antigen identified by monoclonal antibody Ki 67)

Markers, PMID 32130906 (2):
Ascl1 Dlx2

Markers, PMID 32130906 (2):
Sox4, Sox11
